ZNF518A (Homo sapiens): relations recorded in curated interaction databases

ZNF518A interacts with APBA2 (IntAct/BioGRID) [PMID 28514442, 33961781]; ATF7IP (IntAct/HPRD) [PMID 15231748]; BBS7 (IntAct/BioGRID) [PMID 28514442, 33961781]; BIN1 (IntAct) [PMID 31413325]; BRD2 (BioGRID) [PMID 31753913]; BRD3 (BioGRID) [PMID 31753913]; CBR1 (IntAct/BioGRID) [PMID 26496610]; CBX1 (IntAct/BioGRID) [PMID 27705803]; CBX3 (IntAct/BioGRID) [PMID 27705803, 33961781]; CBX5 (IntAct/BioGRID) [PMID 20562864, 27705803]; CDH23 (BioGRID) [PMID 33961781]; CLEC11A (IntAct/BioGRID) [PMID 26186194, 28514442, 33961781]; CSTA (IntAct/BioGRID) [PMID 27705803]; CTBP1 (IntAct) [PMID 35016035]; DCTN2 (IntAct/BioGRID) [PMID 27705803]; EIF3B (IntAct/BioGRID) [PMID 27705803]; EIPR1 (IntAct/BioGRID) [PMID 28514442]; FBLN5 (BioGRID) [PMID 33961781]; FTL (BioGRID) [PMID 33961781]; GNG12 (IntAct/BioGRID) [PMID 27705803]; GSTP1 (IntAct/BioGRID) [PMID 26496610]; HDAC6 (IntAct/BioGRID) [PMID 26496610]; HIF1A (IntAct/BioGRID) [PMID 26496610]; HOXA2 (IntAct) [PMID 35016035]; HOXB2 (IntAct) [PMID 35016035].
ZNF518A interacts with LDAF1 (BioGRID) [PMID 33961781]; LURAP1 (BioGRID) [PMID 33961781]; MYH9 (IntAct/BioGRID) [PMID 27705803]; MYL12B (IntAct/BioGRID) [PMID 27705803]; NOTCH2 (BioGRID) [PMID 33961781]; NUP43 (BioGRID) [PMID 37689310]; NUP62CL (BioGRID) [PMID 33961781]; PCDH20 (IntAct/BioGRID) [PMID 28514442]; PCDHA12 (IntAct/BioGRID) [PMID 28514442, 33961781]; PCDHGA4 (BioGRID) [PMID 33961781]; PCDHGA5 (IntAct/BioGRID) [PMID 28514442, 33961781]; PCDHGB4 (IntAct/BioGRID) [PMID 28514442, 33961781]; PIPSL (BioGRID) [PMID 33961781]; PRPS2 (BioGRID) [PMID 33961781]; RNF4 (BioGRID) [PMID 29180619]; RRBP1 (IntAct/BioGRID) [PMID 30021884]; S100A2 (BioGRID) [PMID 33961781]; SLX4 (BioGRID) [PMID 37071664]; SRF (IntAct) [PMID 35016035]; TRIM28 (IntAct/BioGRID) [PMID 27705803]; XPA (IntAct/BioGRID) [PMID 26186194, 28514442]; ZNG1B (BioGRID) [PMID 33961781].